Barrett Esophagus
Homo sapiens, Harmonizome dataset CTD Gene-Disease Associations

Metaplasia of the lower esophagus that is characterized by replacement of squamous epithelium with columnar epithelium, occurs especially as a result of chronic gastroesophageal reflux, and is associated with an increased risk for esophageal carcinoma. (BRENDA Tissue and Enzyme Source Ontology, BTO_0003427)

Link: http://ctdbase.org/detail.go?type=disease&acc=MESH:D001471
Set type: disease
Association: gene-disease associations by manual literature curation
Measurement: association by literature curation

Genes (14):
MCL1, NR1I2, GAST, PPARG, HGF, CXCL8, CYP26A1, PTGS2, RPRM, CDH13, SST, RELA, SLC9A1, MPO
